Compound: P-Cinnamoylphenol
Species: Homo sapiens
Database: Probes & Drugs

Targets (14):
- ALDH2 (aldehyde dehydrogenase 2 family member): biochemical pActivity 5.16
- AR (androgen receptor): biochemical pActivity 4.24
- CYP19A1 (cytochrome P450 family 19 subfamily A member 1): biochemical pActivity 4.51
- CYP1B1 (cytochrome P450 family 1 subfamily B member 1): biochemical pActivity 5.95
- CYP3A4 (cytochrome P450 family 3 subfamily A member 4): biochemical pActivity 4.4
- F3 (coagulation factor III, tissue factor): cellular pActivity 9.92
- GROL: biochemical pActivity 4.46
- GROS: biochemical pActivity 4.46
- HSPD1 (heat shock protein family D (Hsp60) member 1): biochemical pActivity 4.7
- HSPE1 (heat shock protein family E (Hsp10) member 1): biochemical pActivity 4.7
- MAOA (monoamine oxidase A): biochemical pActivity 5.35
- MAOB (monoamine oxidase B): biochemical pActivity 5.35
- MAPT (microtubule associated protein tau): biochemical pActivity 5.2
- RORC (RAR related orphan receptor C): biochemical pActivity 4.7
